Organism: Xenopus laevis
Source: Alliance of Genome Resources disease annotations
Evidence codes: IEA electronic annotation

Associated genes (1):
- vps13a.L (vacuolar protein sorting 13 homolog A L homeolog): implicated via orthology, IEA based on VPS13A (Hsa)

Disease: choreaacanthocytosis
A neuroacanthocytosis characterized by progressive neurodegeneration and red cell acanthocytosis, with onset in the third to fifth decade of life and has material basis in homozygous or compound heterozygous mutation in the VPS13A gene, which encodes chorein, on chromosome 9q21.
Identifier: DOID:0050766
Synonyms: CHAC; chorea acanthocytosis; chorea acanthocytosis syndrome; choreo-acanthocytosis; choreoacanthocytosis; Levine-Critchley syndrome
Parent terms: is a autosomal recessive disease; is a neuroacanthocytosis
